Transcription factor: RBSN (rabenosyn, RAB effector)
Species: Homo sapiens
Database: ChEA3 tissue library, liver
Content: genes co-expressed with the factor in samples of this tissue

Co-expressed genes (300):
NSD1, CAPN7, GTF3C4, TSC1, DCAF1, VHL, NR2C2, RP11-474D14.2, ZNF510, DIP2B, RP11-438J1.1, ZBTB24, ZFYVE9, ZFYVE26, MTX3, ZNF621, SEC16A, CDC23, GOLGA3, ECPAS, TSNAX-DISC1, DCAF17, HNRNPA1P59, VPS13D, BRWD3,
RALGAPB, FKTN, TASOR2, EDEM1, SETD5, CCNT1, ZNF740, NAA25, KDM2A, SOCS5P4, EPG5, MED23, SMCR8, MGA, GCN1, ATXN1L, CALM2P2, PURB, MTOR, ZBTB39, HIPK2, IREB2, SYNJ1, ZNF41, RGPD8,
MAP3K7, PIKFYVE, EYA3, RANBP2, CTD-2010I16.1, DNAJC14, ZFR, FBXW2, DYNC1H1, CHD8, NOL9, XPOT, SECISBP2L, TP53TG5, TRRAP, EDEM3, POLR1A, AP1G1, XPO4, TRIO, SLC11A2, DYRK1A, TP53BP1, HUWE1, PRPF8,
SETD2, ACSBG2, HTT, MKRN2, TAS2R3, ABCA1, USP22, WNK1, LTN1, RANBP6, AREL1, AGO1, ACACA, TTC3, TOP3A, PUM1, USP37, PRRC2B, UBN1, RP11-536L3.4, ZNF398, HERC2, ZZEF1, DDX31, CAMSAP1,
ANKFY1, GEMIN5, KIF1B, AHCTF1, MCFD2, DIS3, SELENOI, KIF13A, TNKS, USP9X, UTP20, RP4-800G7.3, CSTF2T, UGGT1, ICE1, SLC30A6, RRP1B, ATR, COPB2, HLCS, SRP68P3, NF1, HEATR1, PRDM15, UBP1,
IPO7, RLIM, ARFGEF2, TATDN2, KPNA1, NOTCH2, OTUD4, TCF20, ERC1, SOCS4, LEMD3, APAF1, BTN2A3P, PCNX1, SMAD4, PALS1, XPO1, EIF2AK2, NUP153, NOC3L, SRSF4, DENND5B, UBXN7, DHX33, CAND1,
LINC02693, CHD6, FOXK1, SOCS7, RGP1, ZNF449, EMC1, SYNCRIP, NOM1, ZDBF2, RP11-114F3.5, FAM168B, FYCO1, CDK13, ATXN1, RPL7P57, HSPA13, URB2, MON2, UTP25, RYK, BTAF1, ZNF29P, G3BP1, NUP98,
LARS2, BRAF, AL590762.11, QRICH1, ZZZ3, ARL13A, ZNF805, ZNF106, IPO8, TBC1D12, FEM1B, WDCP, SETX, MFAP3, STK35, MIB1, KDM3B, ZC3H7B, RCOR1, DMXL1, PFAS, RP11-474L23.3, MTMR9, PTAR1, SPTAN1,
ANKRD52, XXBAC-B562F10.11, TNPO1, AC011290.5, AC068134.10, SON, SIN3A, USP34, KLHL11, NLGN3, ZSCAN20, FAN1, DENND5A, SP1, INTS2, GPATCH11, DHX8, ZNF609, KIAA1143, CNOT1, KDM5C, ANKRD17, TMEM131, INO80, BTBD7,
PCYT1A, BAZ2A, RPL7P39, ZNF445, TTL, PRRC1, PPP1R8, NONO, ZBTB40, ZMYM3, NUP205, RP11-321N4.5, ATG2B, ZNF142, ETV3, WDR82, TMTC4, CBX5, UBE2CP1, BLTP1, HIF1AN, KIAA0232, PBRM1, HEATR5A, DNAJC13,
RP5-1142J19.2, POLR3A, STAG1, ENTPD7, UBN2, KCNH1, RAB3GAP2, LARP1, GOLGA4, GOPC, UBR4, CLTC, TASOR, SETD7, RBM28, FOXJ3, CPSF2, TRIP12, WWC2, ZNF391, USP25, RBM27, SNX12, MAP3K4, ZNF841,
APC, PTPN11, USP47, BCLAF1, OGA, RP11-551L14.7, URB1, RP11-110I1.5, IKZF4, TSR1, SUZ12, ZSCAN25, SUDS3, CCDC39, BIRC6, UBE3C, HMGA1P2, RP11-504G3.4, PHC3, OCRL, CCDC93, IBTK, LSM11, SF3B3, DDTP1
